cellular response to manganese ion (GO:0071287)
Homo sapiens, miEAA, GO Annotations indirect mature

microRNAs (19):
hsa-miR-1303, hsa-miR-181a-5p, hsa-miR-193b-3p, hsa-miR-193b-5p, hsa-miR-19a-3p, hsa-miR-19b-3p, hsa-miR-205-5p, hsa-miR-26b-5p, hsa-miR-3187-3p, hsa-miR-335-5p, hsa-miR-4435, hsa-miR-4701-5p, hsa-miR-4755-3p, hsa-miR-483-5p, hsa-miR-548s, hsa-miR-582-3p, hsa-miR-582-5p, hsa-miR-588, hsa-miR-615-3p
